Organism: Drosophila melanogaster
Source: FlyEnrichr library GO Biological Process 2018
Set type: genes annotated to a Gene Ontology biological process

Genes (41):
- ACOX1 (acyl-CoA oxidase 1)
- Acox3 (Acyl-CoA oxidase 3)
- Acox57D-d (acyl-Coenzyme A oxidase at 57D distal)
- Acox57D-p (acyl-Coenzyme A oxidase at 57D proximal)
- Adck1 (aarF domain containing kinase 1)
- Adck5 (aarF domain containing kinase 5)
- Akh (Adipokinetic hormone)
- AkhR (Adipokinetic hormone receptor)
- amon (amontillado)
- Aps (Aps pyrophosphatase)
- Atf3 (Activating transcription factor 3)
- bmm (brummer)
- boss (bride of sevenless)
- CG14717 (uncharacterized protein)
- CG17544 (uncharacterized protein)
- CG4586 (uncharacterized protein)
- dob (doppelganger von brummer)
- Drip (drip)
- EcR (Ecdysone receptor)
- Egm (Enigma)
- endos (endosulfine)
- ftz-f1 (ftz transcription factor 1)
- gig (gigas)
- hep (hemipterous)
- Ilp5 (Insulin-like peptide 5)
- InR (Insulin-like receptor)
- Lnk (Lnk)
- Lpin (Lipin)
- Myc (Myc)
- NLaz (Neural Lazarillo)
- Pi3K92E (Phosphatidylinositol 3-kinase 92E)
- ptc (patched)
- Pten (Phosphatase and tensin homolog)
- puml (pummelig)
- Rab1 (Rab1)
- Sap-r (Saposin-related)
- Sik3 (Salt-inducible kinase 3)
- slif (slimfast)
- Snmp1 (Sensory neuron membrane protein 1)
- Sumo (Small ubiquitin like modifier)
- Tsc1 (Tsc1)

Gene list: chemical homeostasis (GO:0048878)
